abnormal pharyngeal arch morphology
Mus musculus, Mouse Genome Informatics, Mammalian Phenotype annotations of single-gene genotypes

any structural anomaly of the transient structures of the embryo that develop into regions of the head, neck and ears

Identifier: MP:0002884
Synonyms: abnormal branchial arch morphology; abnormal branchial arches; abnormal pharyngeal arches
Parent terms: is a abnormal embryonic tissue morphology; is a abnormal craniofacial development
Child terms with annotated genes: abnormal pharyngeal arch artery morphology (52); absent pharyngeal arches (27); abnormal first pharyngeal arch morphology (48); abnormal second pharyngeal arch morphology (30); abnormal third pharyngeal arch morphology (20); abnormal fourth pharyngeal arch morphology (26); small pharyngeal arch (48); abnormal sixth pharyngeal arch morphology (18); ectopic pharyngeal arch (1); abnormal pharyngeal arch mesenchyme morphology (2); fused pharyngeal arches (2); enlarged pharyngeal arch (3)

Genes whose perturbation gives this phenotype (69):
- Dlx5 (distal-less homeobox 5): Dlx5/Dlx6<tm1Levi>/Dlx5/Dlx6<tm1Levi> PMID:12434331
- Hfm (hemifacial microsomia-associated locus): Hfm/Hfm<+> PMID:2031565
- Arpc1a (actin related protein 2/3 complex, subunit 1A): Arpc1a<em1(IMPC)J>/Arpc1a<em1(IMPC)J>
- Slc30a9 (solute carrier family 30 (zinc transporter), member 9): Slc30a9<em1(IMPC)Bay>/Slc30a9<em1(IMPC)Bay>
- Fgf8 (fibroblast growth factor 8): Fgf8<tm1.1Jyhl>/Fgf8<tm1.1Jyhl> PMID:17507393
- Med12 (mediator complex subunit 12): Med12<tm1Hsch>/Y PMID:20630950
- Rad17 (RAD17 checkpoint clamp loader component): Rad17<tm1Maas>/Rad17<tm1Maas> PMID:15297881
- Pigq (phosphatidylinositol glycan anchor biosynthesis, class Q): Pigq<tm2b(EUCOMM)Wtsi>/Pigq<tm2b(EUCOMM)Wtsi>
- Atp1b1 (ATPase, Na+/K+ transporting, beta 1 polypeptide): Atp1b1<em1(IMPC)Mbp>/Atp1b1<em1(IMPC)Mbp>
- Itgb1 (integrin beta 1 (fibronectin receptor beta)): Itgb1<tm2Son>/Itgb1<tm2Son> PMID:12620989
- Pdhb (pyruvate dehydrogenase (lipoamide) beta): Pdhb<em1(IMPC)Bay>/Pdhb<em1(IMPC)Bay>
- Isl1 (ISL1 transcription factor, LIM/homeodomain): Isl1<tm1Tmj>/Isl1<tm1Tmj> PMID:14667410
- Chrd (chordin): Chrd<tm1Emdr>/Chrd<tm1Emdr> PMID:10688202
- Vegfa (vascular endothelial growth factor A): Vegfa<tm1Gne>/Vegfa<+> PMID:8602242
- Por (cytochrome p450 oxidoreductase): Por<tm1Cbk>/Por<tm1Cbk> PMID:11742006
- Uggt1 (UDP-glucose glycoprotein glucosyltransferase 1): Uggt1<em1(IMPC)Mbp>/Uggt1<em1(IMPC)Mbp>
- Nog (noggin): Nog<em1(IMPC)Mbp>/Nog<em1(IMPC)Mbp>
- Slc8a1 (solute carrier family 8 (sodium/calcium exchanger), member 1): Slc8a1<m51207Hubr>/Slc8a1<m51207Hubr> PMID:21302256
- Sfmbt2 (Scm-like with four mbt domains 2): Sfmbt2<em1(IMPC)Mbp>/Sfmbt2<em1(IMPC)Mbp>
- Opa1 (OPA1, mitochondrial dynamin like GTPase): Opa1<lilr3>/Opa1<lilr3> PMID:20652258; Opa1<em1(IMPC)Bay>/Opa1<em1(IMPC)Bay>
- Tmem70 (transmembrane protein 70): Tmem70<em2(IMPC)Bay>/Tmem70<em2(IMPC)Bay>
- Ube2f (ubiquitin-conjugating enzyme E2F (putative)): Ube2f<em1(IMPC)Mbp>/Ube2f<em1(IMPC)Mbp>
- Nr6a1 (nuclear receptor subfamily 6, group A, member 1): Nr6a1<tm1b(EUCOMM)Wtsi>/Nr6a1<tm1b(EUCOMM)Wtsi>
- Ccm2 (cerebral cavernous malformation 2): Ccm2<Gt(RRG051)Byg>/Ccm2<Gt(RRG051)Byg> PMID:19151728; Ccm2<tm1.1Kwhi>/Ccm2<tm1.1Kwhi> PMID:19151728
- Vhl (von Hippel-Lindau tumor suppressor): Vhl<tm1Bjg>/Vhl<tm1Bjg> PMID:9651579
- Ipo9 (importin 9): Ipo9<em1(IMPC)Bay>/Ipo9<em1(IMPC)Bay>
- Nsmce2 (NSE2/MMS21 homolog, SMC5-SMC6 complex SUMO ligase): Nsmce2<em1(IMPC)Bay>/Nsmce2<em1(IMPC)Bay>
- Frs2 (fibroblast growth factor receptor substrate 2): Frs2<tm1Schl>/Frs2<tm1Schl> PMID:15569927
- Dsp (desmoplakin): Dsp<em1(IMPC)Mbp>/Dsp<em1(IMPC)Mbp>
- Faf2 (Fas associated factor family member 2): Faf2<em1(IMPC)Mbp>/Faf2<em1(IMPC)Mbp>
- Cpox (coproporphyrinogen oxidase): Cpox<Rbc16>/Cpox<Rbc16> PMID:28600349
- Rad9a (RAD9 checkpoint clamp component A): Rad9a<tm1.1(KOMP)Wtsi>/Rad9a<tm1.1(KOMP)Wtsi>
- Ift43 (intraflagellar transport 43): Ift43<tm1b(EUCOMM)Hmgu>/Ift43<tm1b(EUCOMM)Hmgu>
- Glmn (glomulin, FKBP associated protein): Glmn<em1(IMPC)Bay>/Glmn<em1(IMPC)Bay>
- Dlc1 (deleted in liver cancer 1): Dlc1<tm1Lec>/Dlc1<tm1Lec> PMID:15710412
- Lipt2 (lipoyl(octanoyl) transferase 2 (putative)): Lipt2<em1(IMPC)Bay>/Lipt2<em1(IMPC)Bay>
- Tbx20 (T-box 20): Tbx20<em1(IMPC)Mbp>/Tbx20<em1(IMPC)Mbp>
- Isyna1 (myo-inositol 1-phosphate synthase A1): Isyna1<em1(IMPC)Bay>/Isyna1<em1(IMPC)Bay>
- Sass6 (SAS-6 centriolar assembly protein): Sass6<em1(IMPC)Bay>/Sass6<em1(IMPC)Bay>
- Hacd2 (3-hydroxyacyl-CoA dehydratase 2): Hacd2<tm1b(EUCOMM)Hmgu>/Hacd2<tm1b(EUCOMM)Hmgu> PMID:36693621
- Hoxa3 (homeobox A3): Hoxa3<tm1Mrc>/Hoxa3<tm1Mrc> PMID:1673020
- Krit1 (KRIT1, ankyrin repeat containing): Krit1<tm1.1(KOMP)Vlcg>/Krit1<tm1.1(KOMP)Vlcg>
- Cenpa (centromere protein A): Cenpa<tm2Khac>/Cenpa<tm2Khac> PMID:12906131
- Pcnp (PEST proteolytic signal containing nuclear protein): Pcnp<em1(IMPC)Mbp>/Pcnp<em1(IMPC)Mbp>
- Prdm1 (PR domain containing 1, with ZNF domain): Prdm1<tm1Rob>/Prdm1<tm1Rob> PMID:15750184; Prdm1<tm2Rob>/Prdm1<tm2Rob> PMID:15750184; Prdm1<tm1.1Clme>/Prdm1<tm1.1Clme> PMID:15750184; 1 more
- Ift88 (intraflagellar transport 88): Ift88<tm1Rpw>/Ift88<tm1Rpw> PMID:10804177
- Ranbp1 (RAN binding protein 1): Ranbp1<Gt(S17-6E1)1.1Sor>/Ranbp1<Gt(S17-6E1)1.1Sor> PMID:25452572
- Hif1a (hypoxia inducible factor 1, alpha subunit): Hif1a<tm1Pec>/Hif1a<tm1Pec> PMID:14659802
- Csnk2a1 (casein kinase 2, alpha 1 polypeptide): Csnk2a1<tm1Dcs>/Csnk2a1<tm1Dcs> PMID:17954558
- Uqcc3 (ubiquinol-cytochrome c reductase complex assembly factor 3): Uqcc3<em1(IMPC)Bay>/Uqcc3<em1(IMPC)Bay>
- Pcgf1 (polycomb group ring finger 1): Pcgf1<tm1.1(KOMP)Vlcg>/Pcgf1<tm1.1(KOMP)Vlcg>
- Eng (endoglin): Eng<tm1Mle>/Eng<tm1Mle> PMID:10562296; Eng<em1(IMPC)Mbp>/Eng<em1(IMPC)Mbp>
- Mecom (MDS1 and EVI1 complex locus): Mecom<tm1Mmor>/Mecom<tm1Mmor> PMID:9256345
- Hira (histone cell cycle regulator): Hira<tm1Pjs>/Hira<tm1Pjs> PMID:11884616
- Vcan (versican): Vcan<em2(IMPC)Mbp>/Vcan<em2(IMPC)Mbp>
- Got2 (glutamatic-oxaloacetic transaminase 2, mitochondrial): Got2<em1(IMPC)Mbp>/Got2<em1(IMPC)Mbp>
- Smad5 (SMAD family member 5): Smad5<tm1Zuk>/Smad5<tm1Zuk> PMID:10079226
- Ankmy2 (ankyrin repeat and MYND domain containing 2): Ankmy2<em1(IMPC)Bay>/Ankmy2<em1(IMPC)Bay>
- Psmg1 (proteasome (prosome, macropain) assembly chaperone 1): Psmg1<tm1b(KOMP)Wtsi>/Psmg1<+>
- Gli3 (GLI-Kruppel family member GLI3): Gli3<Xt>/Gli3<Xt> PMID:6049666
- Mdh1 (malate dehydrogenase 1, NAD (soluble)): Mdh1<em1(IMPC)Bay>/Mdh1<em1(IMPC)Bay>
- Tbx1 (T-box 1): Tbx1<tm2Bld>/Tbx1<tm2Bld> PMID:15175244; Tbx1<tm1Pa>/Tbx1<tm1Pa> PMID:11242110; Tbx1<tm1Pa>/Tbx1<tm1Pa> PMID:15652707; 3 more
- Ift172 (intraflagellar transport 172): Ift172<tm2b(EUCOMM)Hmgu>/Ift172<tm2b(EUCOMM)Hmgu>
- Lats2 (large tumor suppressor 2): Lats2<tm1Noj>/Lats2<tm1Noj> PMID:17478426
- Aldh1a2 (aldehyde dehydrogenase family 1, subfamily A2): Aldh1a2<tm1Ipc>/Aldh1a2<tm1Ipc> PMID:10192400; Aldh1a2<grim>/Aldh1a2<grim> PMID:22319578
- Rdh10 (retinol dehydrogenase 10 (all-trans)): Rdh10<trex>/Rdh10<trex> PMID:21305688; Rdh10<tm1.1Ics>/Rdh10<tm1.1Ics> PMID:21930923; Rdh10<tm2Ics>/Rdh10<tm2Ics> PMID:21930923; 1 more
- Smad1 (SMAD family member 1): Smad1<tm1Sor>/Smad1<tm1Sor> PMID:15198985
- Alg10 (ALG10 alpha-1,2-glucosyltransferase): Alg10b<tm1.1(KOMP)Vlcg>/Alg10b<tm1.1(KOMP)Vlcg>
- Hsd17b7 (hydroxysteroid (17-beta) dehydrogenase 7): Hsd17b7<tm1Mpo>/Hsd17b7<tm1Mpo> PMID:20185768

Further genes annotated to more specific terms (108):
Ednra, Foxh1, nt, Fbxl19, Foxo1, Ovol2, Trim37, Foxc2, Traf6, Nubp2, Rasa1, Ctnnb1, Akap13, Hand2, Aph1a, Del(16Es2el-Sept5)3Bld, Plxnd1, arco, Pax3, Ptch1, Gtf2i, Ripply3, Tcof1, Pax9, Grb2,
Smo, Pgap1, Notch1, Rxra, Pbx1, Otulin, Pdpk1, Smad7, Smg9, Acvrl1, Nkx2-5, Prrc2b, Gata3, Gng5, Baz1b, Disp1, Hhex, hpmd, Dlx6, Tbx2, Mib1, Uhrf1, Dkk1, Edn1, Arid3b,
Adam10, Arpc5, Cdh5, Elp1, Stk11, Zeb2, Hoxa1, Fgf16, Kdr, Chd7, Rpgrip1l, Foxc1, Ltbp1, Mapk7, Kat6a, Kcnh2, Twsg1, Map3k7, Mafb, Foxi3, Zmiz1, Mthfd1l, pal, Tdg, Pitx2,
Efnb2, Pkn2, Kif3a, Ece1, Mrtfb, Otx2, Sh3pxd2a, Lemd2, Nrp1, Fgfr1, Itgav, B9d2, Mef2c, Pcsk6, Del(16T10-Hira)4Bld, Gbx2, Gcm2, Satb2, Gtf2ird1, Mycn, Ift122, Rspo2, Ubr5, Ncstn, Hdac7,
Folr1, Ttn, Rere, Med23, Kat7, Vezf1, Setd2, Pacc1
